vitamin B6 catabolic process
Canis lupus familiaris, Gene Ontology annotations

The chemical reactions and pathways resulting in the breakdown of any of the vitamin B6 compounds; pyridoxal, pyridoxamine and pyridoxine and the active form, pyridoxal phosphate.

Identifier: GO:0042820
Synonyms: vitamin B6 breakdown; vitamin B6 catabolism; vitamin B6 degradation
Parent terms: is a water-soluble vitamin catabolic process; is a vitamin B6 metabolic process; is a pyridine-containing compound catabolic process
Child terms with annotated genes: pyridoxal 5'-phosphate catabolic process (1)
Aspect: biological process
Evidence codes: IEA electronic annotation

Genes annotated directly (1):
- PDXP (pyridoxal phosphatase): involved in, IEA
